Organism: Homo sapiens
Source: miEAA, miRTarBase mature

microRNAs (32):
- hsa-miR-1285-3p
- hsa-miR-6512-3p
- hsa-miR-6849-3p
- hsa-miR-766-3p
- hsa-miR-200a-3p
- hsa-miR-3925-5p
- hsa-miR-335-5p
- hsa-miR-7153-5p
- hsa-miR-3187-5p
- hsa-miR-7110-3p
- hsa-miR-4795-3p
- hsa-miR-21-5p
- hsa-miR-146b-5p
- hsa-miR-3120-3p
- hsa-miR-6873-3p
- hsa-miR-3675-3p
- hsa-miR-5189-5p
- hsa-miR-6720-5p
- hsa-miR-196a-3p
- hsa-miR-7703
- hsa-miR-6817-3p
- hsa-miR-661
- hsa-miR-508-5p
- hsa-miR-32-3p
- hsa-miR-7151-5p
- hsa-miR-4793-3p
- hsa-miR-5003-3p
- hsa-miR-612
- hsa-miR-141-3p
- hsa-miR-939-3p
- hsa-miR-146a-5p
- hsa-miR-6860

microRNA set: ZNF292
